Ank3
Mus musculus, miEAA, miRTarBase mature

microRNAs (11):
mmu-miR-335-3p, mmu-miR-362-5p, mmu-miR-223-3p, mmu-miR-340-5p, mmu-miR-297a-5p, mmu-miR-24-3p, mmu-miR-181a-5p, mmu-miR-758-3p, mmu-miR-15a-5p, mmu-miR-425-5p, mmu-miR-9-5p
